Organism: Homo sapiens
Source: MSigDB 2026.2.Hs, GO biological process

Members (73):
- MIR195 (microRNA 195)
- ADAMTS5 (ADAM metallopeptidase with thrombospondin type 1 motif 5)
- FGFR4 (fibroblast growth factor receptor 4)
- CARMIL2 (capping protein regulator and myosin 1 linker 2)
- DDR1 (discoidin domain receptor tyrosine kinase 1)
- RECK (reversion inducing cysteine rich protein with kazal motifs)
- CMA1 (chymase 1)
- NOXO1 (NADPH oxidase organizer 1)
- MMP10 (matrix metallopeptidase 10)
- MMP8 (matrix metallopeptidase 8)
- ENG (endoglin)
- MIR29B1 (microRNA 29b-1)
- MMP12 (matrix metallopeptidase 12)
- LAMC1 (laminin subunit gamma 1)
- MMP13 (matrix metallopeptidase 13)
- TIMP3 (TIMP metallopeptidase inhibitor 3)
- LRP1 (LDL receptor related protein 1)
- MMP15 (matrix metallopeptidase 15)
- MMP7 (matrix metallopeptidase 7)
- ADAM10 (ADAM metallopeptidase domain 10)
- MMP19 (matrix metallopeptidase 19)
- MMP3 (matrix metallopeptidase 3)
- MMP11 (matrix metallopeptidase 11)
- KLK5 (kallikrein related peptidase 5)
- PRSS1 (serine protease 1)
- HPN (hepsin)
- KIF9 (kinesin family member 9)
- WASHC1 (WASH complex subunit 1)
- STAT3 (signal transducer and activator of transcription 3)
- MMP14 (matrix metallopeptidase 14)
- MIR98 (microRNA 98)
- ELANE (elastase, neutrophil expressed)
- FSCN1 (fascin actin-bundling protein 1)
- MMP9 (matrix metallopeptidase 9)
- FAP (fibroblast activation protein alpha)
- ADAMTS15 (ADAM metallopeptidase with thrombospondin type 1 motif 15)
- ADAMTS4 (ADAM metallopeptidase with thrombospondin type 1 motif 4)
- MELTF (melanotransferrin)
- PLAUR (plasminogen activator, urokinase receptor)
- MIR92A1 (microRNA 92a-1)
- PDPN (podoplanin)
- TPSAB1 (tryptase alpha/beta 1)
- TGFB2 (transforming growth factor beta 2)
- IL6 (interleukin 6)
- MIR205 (microRNA 205)
- CTSG (cathepsin G)
- DDR2 (discoidin domain receptor tyrosine kinase 2)
- GDPD2 (glycerophosphodiester phosphodiesterase domain containing 2)
- MIR29C (microRNA 29c)
- ADAM15 (ADAM metallopeptidase domain 15)
- MMP1 (matrix metallopeptidase 1)
- PLAU (plasminogen activator, urokinase)
- ADAM8 (ADAM metallopeptidase domain 8)
- CTSV (cathepsin V)
- CTSK (cathepsin K)
- KLK4 (kallikrein related peptidase 4)
- CLASP2 (cytoplasmic linker associated protein 2)
- PRSS2 (serine protease 2)
- DPP4 (dipeptidyl peptidase 4)
- MMP2 (matrix metallopeptidase 2)
- MIR24-1 (microRNA 24-1)
- KLK7 (kallikrein related peptidase 7)
- CST3 (cystatin C)
- EXOC8 (exocyst complex component 8)
- SH3PXD2B (SH3 and PX domains 2B)
- FLOT1 (flotillin 1)
- TGFB1 (transforming growth factor beta 1)
- FURIN (furin, paired basic amino acid cleaving enzyme)
- HPSE (heparanase)
- TMPRSS6 (transmembrane serine protease 6)
- CTSS (cathepsin S)
- CLASP1 (cytoplasmic linker associated protein 1)
- PLG (plasminogen)

Set: GOBP_EXTRACELLULAR_MATRIX_DISASSEMBLY
extracellular matrix disassembly
Exact source: GO:0022617
